# teratoma

Organism: Saccharomyces cerevisiae S288C
Source: Alliance of Genome Resources disease annotations
Evidence codes: IEA electronic annotation

A germ cell and embryonal cancer that is an encapsulated tumor with tissue or organ components resembling normal derivatives of all three germ layers.

Associated genes (5):
- EST2 (telomerase reverse transcriptase): marker via orthology, IEA based on TERT (Hsa)
- PCM1 (phosphoacetylglucosamine mutase PCM1): implicated via orthology, IEA based on PGM3 (Hsa)
- PGM1 (phosphoglucomutase PGM1): implicated via orthology, IEA based on PGM1 (Hsa)
- PGM2 (phosphoglucomutase PGM2): implicated via orthology, IEA based on PGM1 (Hsa)
- YNK1 (nucleoside diphosphate kinase): implicated via orthology, IEA based on NME1 (Hsa), NME2 (Hsa)

Further genes annotated to more specific terms (2):
- SFH1 (Sfh1p)
- SNF5 (Snf5p)

Identifier: DOID:3307
Synonyms: dysembryoma; dysembryomas; teratoid tumor; teratoid tumors; teratomas
Parent terms: is a germ cell and embryonal cancer
Child terms with annotated genes: atypical teratoid rhabdoid tumor (2)
